positive regulation of B cell apoptotic process
Homo sapiens, Gene Ontology annotations

Any process that activates or increases the frequency, rate, or extent of B cell apoptotic process.

Identifier: GO:0002904
Synonyms: up regulation of B cell apoptosis; up-regulation of B cell apoptosis; upregulation of B cell apoptosis
Parent terms: is a regulation of B cell apoptotic process; is a positive regulation of lymphocyte apoptotic process
Regulates: positively regulates B cell apoptotic process
Aspect: biological process
Evidence codes: IDA direct assay; ISS sequence or structural similarity

Genes annotated directly (2):
- FNIP1 (folliculin interacting protein 1): involved in, ISS
- IL10 (interleukin 10): acts upstream of or within, IDA PMID:9184696
